# mitochondrial complex III deficiency nuclear type 5

Organism: Drosophila melanogaster
Source: Alliance of Genome Resources disease annotations
Evidence codes: IEA electronic annotation

A mitochondrial complex III deficiency characterized by neonatal onset of severe metabolic acidosis associated with hyperammonemia and hypoglycemia and that has material basis in homozygous mutation in the UQCRC2 gene on chromosome 16p12.

Associated genes (1):
- UQCR-C2 (Ubiquinol-cytochrome c reductase core protein 2): implicated via orthology, IEA based on UQCRC2 (Hsa)

Identifier: DOID:0080114
Synonyms: MC3DN5; UQCRC2-RELATED CONDITION
Parent terms: is a mitochondrial complex III deficiency
